Set: peptidyl-serine modification
Species: Homo sapiens
Database: Harmonizome dataset GO Biological Process Annotations 2015
Description: The modification of peptidyl-serine. (Gene Ontology, GO_0018209)
Link: http://amigo.geneontology.org/amigo/term/GO:0018209
Set type: biological process

Genes (116):
- CSNK1A1 (casein kinase 1 alpha 1)
- AURKB (aurora kinase B)
- NTMT1 (N-terminal Xaa-Pro-Lys N-methyltransferase 1)
- ILK (integrin linked kinase)
- MORC3 (MORC family CW-type zinc finger 3)
- CDK5 (cyclin dependent kinase 5)
- CRIPTO (cripto, EGF-CFC family member)
- RIPK1 (receptor interacting serine/threonine kinase 1)
- HMGA2 (high mobility group AT-hook 2)
- SPOCK3 (SPARC (osteonectin), cwcv and kazal like domains proteoglycan 3)
- CSNK1G2 (casein kinase 1 gamma 2)
- PRKCZ (protein kinase C zeta)
- EGFLAM (EGF like, fibronectin type III and laminin G domains)
- CSNK1G1 (casein kinase 1 gamma 1)
- CCNB1 (cyclin B1)
- PRKDC (protein kinase, DNA-activated, catalytic subunit)
- ATR (ATR checkpoint kinase)
- SRC (SRC proto-oncogene, non-receptor tyrosine kinase)
- MAPK12 (mitogen-activated protein kinase 12)
- MAPKAPK3 (MAPK activated protein kinase 3)
- PRKAA1 (protein kinase AMP-activated catalytic subunit alpha 1)
- MAP4K1 (mitogen-activated protein kinase kinase kinase kinase 1)
- CDK1 (cyclin dependent kinase 1)
- PRKD1 (protein kinase D1)
- NAA10 (N-alpha-acetyltransferase 10, NatA catalytic subunit)
- SPOCK2 (SPARC (osteonectin), cwcv and kazal like domains proteoglycan 2)
- EPO (erythropoietin)
- VRK2 (VRK serine/threonine kinase 2)
- MKNK1 (MAPK interacting serine/threonine kinase 1)
- MAPK7 (mitogen-activated protein kinase 7)
- UHMK1 (U2AF homology motif kinase 1)
- BRSK2 (BR serine/threonine kinase 2)
- IKBKB (inhibitor of nuclear factor kappa B kinase subunit beta)
- LRRK2 (leucine rich repeat kinase 2)
- PDGFB (platelet derived growth factor subunit B)
- TTBK2 (tau tubulin kinase 2)
- NDNF (neuron derived neurotrophic factor)
- STK4 (serine/threonine kinase 4)
- EIF2AK3 (eukaryotic translation initiation factor 2 alpha kinase 3)
- DCN (decorin)
- TGFBR1 (transforming growth factor beta receptor 1)
- MAP3K10 (mitogen-activated protein kinase kinase kinase 10)
- TAF1 (TATA-box binding protein associated factor 1)
- PAK2 (p21 (RAC1) activated kinase 2)
- DCX (doublecortin)
- DYRK1A (dual specificity tyrosine phosphorylation regulated kinase 1A)
- PRKCA (protein kinase C alpha)
- PRKACA (protein kinase cAMP-activated catalytic subunit alpha)
- TNKS (tankyrase)
- HIPK4 (homeodomain interacting protein kinase 4)
- BGN (biglycan)
- MAPKAPK2 (MAPK activated protein kinase 2)
- GAS6 (growth arrest specific 6)
- AKT1 (AKT serine/threonine kinase 1)
- HIPK2 (homeodomain interacting protein kinase 2)
- PDK3 (pyruvate dehydrogenase kinase 3)
- CDC7 (cell division cycle 7)
- NAA11 (N-alpha-acetyltransferase 11, NatA catalytic subunit)
- VRK3 (VRK serine/threonine kinase 3)
- MAP3K12 (mitogen-activated protein kinase kinase kinase 12)
- TGFBR2 (transforming growth factor beta receptor 2)
- MYO3A (myosin IIIA)
- MKNK2 (MAPK interacting serine/threonine kinase 2)
- MAPK1 (mitogen-activated protein kinase 1)
- NLK (nemo like kinase)
- VRK1 (VRK serine/threonine kinase 1)
- IL24 (interleukin 24)
- MTOR (mechanistic target of rapamycin kinase)
- GALNT1 (polypeptide N-acetylgalactosaminyltransferase 1)
- PRKG2 (protein kinase cGMP-dependent 2)
- MAPK8 (mitogen-activated protein kinase 8)
- STK39 (serine/threonine kinase 39)
- GALNT2 (polypeptide N-acetylgalactosaminyltransferase 2)
- ERN1 (endoplasmic reticulum to nucleus signaling 1)
- CAMK2A (calcium/calmodulin dependent protein kinase II alpha)
- CAMK2B (calcium/calmodulin dependent protein kinase II beta)
- MAPKAPK5 (MAPK activated protein kinase 5)
- RPS6KA2 (ribosomal protein S6 kinase A2)
- MAPK13 (mitogen-activated protein kinase 13)
- LMTK2 (lemur tail kinase 2)
- PRKCE (protein kinase C epsilon)
- PLK1 (polo like kinase 1)
- BCL2 (BCL2 apoptosis regulator)
- GSK3B (glycogen synthase kinase 3 beta)
- AURKC (aurora kinase C)
- MAMDC2 (MAM domain containing 2)
- MAPK14 (mitogen-activated protein kinase 14)
- RICTOR (RPTOR independent companion of MTOR complex 2)
- CSNK1D (casein kinase 1 delta)
- MYO3B (myosin IIIB)
- MAP2K2 (mitogen-activated protein kinase kinase 2)
- CAMK2D (calcium/calmodulin dependent protein kinase II delta)
- ATM (ATM serine/threonine kinase)
- PINK1 (PTEN induced kinase 1)
- CSNK1G3 (casein kinase 1 gamma 3)
- CDK2 (cyclin dependent kinase 2)
- PRKAA2 (protein kinase AMP-activated catalytic subunit alpha 2)
- RPS6KA5 (ribosomal protein S6 kinase A5)
- TLK2 (tousled like kinase 2)
- PRKD2 (protein kinase D2)
- GALNT3 (polypeptide N-acetylgalactosaminyltransferase 3)
- CSNK1A1L (casein kinase 1 alpha 1 like)
- RPS6KA4 (ribosomal protein S6 kinase A4)
- AURKA (aurora kinase A)
- TTBK1 (tau tubulin kinase 1)
- CAMK4 (calcium/calmodulin dependent protein kinase IV)
- MBOAT4 (membrane bound ghrelin O-acyltransferase MBOAT4)
- CDK5R1 (cyclin dependent kinase 5 regulatory subunit 1)
- PRKX (protein kinase cAMP-dependent X-linked catalytic subunit)
- CLK1 (CDC like kinase 1)
- GRK2 (G protein-coupled receptor kinase 2)
- HIPK3 (homeodomain interacting protein kinase 3)
- SMG1 (SMG1 nonsense mediated mRNA decay associated PI3K related kinase)
- CLSPN (claspin)
- PKD1 (polycystin 1, transient receptor potential channel interacting)
- NEK6 (NIMA related kinase 6)
